Organism: Saccharomyces cerevisiae
Source: YeastEnrichr library GO Molecular Function 2018
Set type: genes annotated to a Gene Ontology molecular function

Genes (17):
VMA1 VMA7 VMA4 VMA2 VMA3 ATP4 STV1 VPH1 VMA6 ATP3 VMA10 VMA16 VMA11 VMA5 VMA8 ATP2 VMA13

Gene list: proton-transporting ATPase activity, rotational mechanism (GO:0046961)
